RNA-3'-phosphate cyclase activity
Dictyostelium discoideum, Gene Ontology annotations

Catalysis of the reaction: ATP + RNA 3'-terminal-phosphate = AMP + diphosphate + RNA terminal-2',3'-cyclic-phosphate.

Identifier: GO:0003963
Parent terms: is a cyclase activity; is a ligase activity, forming phosphoric ester bonds; is a catalytic activity, acting on RNA
Aspect: molecular function
Evidence codes: IBA biological aspect of ancestor; IEA electronic annotation

Genes annotated directly (1):
- rtc1 (RNA 3'-terminal phosphate cyclase): enables, IEA; IBA
